Organism: Homo sapiens
Source: Enrichr library Virus-Host PPI P-HIPSTer 2020
Set type: human proteins that interact, or are predicted to interact, with a virus or viral protein
Resource: http://phipster.org/

Genes (54):
AP2A1 APP ATM B2M BAG3 BRCA1 CD8A CDK2 CTNNB1 CUTA EGFR ELAVL1 EP300 ERBB2 ERBB3 EZR FLNA FN1 GRB2 GRK2 HLA-A HLA-DMA IGSF8 ITGA4 LGALS1
LILRB1 MSN NFKB1 NPM1 PFAS PIK3R1 PSMB6 RELA SFN SQSTM1 SRC STAT1 STAT3 SUMO1 SUMO2 TARS1 TERF1 TERF2 THBS1 TRIM21 UBC UBD VCAM1 YWHAB YWHAE
YWHAG YWHAH YWHAQ YWHAZ

Set: Norovirus Hu/Norwalk/10368/2010/VNM capsid protein VP1 (gene: VP1)
